GO term: L-serine-phosphatidylethanolamine phosphatidyltransferase activity
Species: Sus scrofa
Database: Gene Ontology annotations
Description: Catalysis of the reaction: L-1-phosphatidylethanolamine + L-serine = L-1-phosphatidylserine + ethanolamine.
Identifier: GO:0106245
Parent terms: is a phosphotransferase activity, for other substituted phosphate groups
Aspect: molecular function
Evidence codes: IEA electronic annotation

Genes annotated directly (2):
- PTDSS1 (phosphatidylserine synthase 1): enables, IEA
- PTDSS2 (phosphatidylserine synthase 2): enables, IEA
